Organism: Homo sapiens
Source: miEAA, NPInter precursor

microRNAs (1):
- hsa-mir-30c-1

microRNA set: BLOC1S4
